medium-chain fatty acid omega-hydroxylase activity
Mus musculus, Gene Ontology annotations

Catalysis of the reaction: an omega-methyl-medium-chain fatty acid + O2 + reduced [NADPH--hemoprotein reductase] = an omega-hydroxy-medium-chain fatty acid + H+ + H2O + oxidized [NADPH--hemoprotein reductase]. A medium-chain fatty acid has an aliphatic tail containing 6 to 12 carbons.

Identifier: GO:0140981
Parent terms: is a fatty acid omega-hydroxylase activity
Aspect: molecular function
Evidence codes: IDA direct assay; IEA electronic annotation; ISO sequence orthology

Genes annotated directly (5):
- Cyp4b1 (cytochrome P450, family 4, subfamily b, polypeptide 1): enables, IDA PMID:7639529; ISO; IEA
- Cyp4v3 (cytochrome P450, family 4, subfamily v, polypeptide 3): enables, IEA
- Cyp4a12a (cytochrome P450, family 4, subfamily a, polypeptide 12a): enables, IEA; ISO
- Cyp4a12b (cytochrome P450, family 4, subfamily a, polypeptide 12B): enables, IEA; ISO
- Cyp4a10 (cytochrome P450, family 4, subfamily a, polypeptide 10): enables, IEA; ISO

Genes annotated directly: enables, ISO (5):
- Cyp4a14 (cytochrome P450, family 4, subfamily a, polypeptide 14)
- Cyp4a29 (cytochrome P450, family 4, subfamily a, polypeptide 29)
- Cyp4a30b (cytochrome P450, family 4, subfamily a, polypeptide 30b)
- Cyp4a31 (cytochrome P450, family 4, subfamily a, polypeptide 31)
- Cyp4a32 (cytochrome P450, family 4, subfamily a, polypeptide 32)
